Organism: Homo sapiens
Source: CellMarker 2.0
Tissue: Nasal mucosa
Condition: normal

Marker genes (5):
- CD38 (CD38 molecule): experiment (PMID 31361601)
- CD69 (CD69 molecule): experiment (PMID 31361601)
- CD7 (CD7 molecule): experiment (PMID 31361601)
- HLA-DR: experiment (PMID 31361601)
- IL7R (interleukin 7 receptor): reported as CD127; experiment (PMID 31361601)

Cell type: Memory CD4+ T cell, Nasal mucosa
Cell Ontology: CL:0000897
Papers: Innate and adaptive nasal mucosal immune responses following experimental human pneumococcal colonization. The Journal of clinical investigation 2019 (PMID 31361601)
